GO term: hypoxanthine biosynthetic process
Species: Rattus norvegicus
Database: Gene Ontology annotations
Description: The chemical reactions and pathways resulting in the formation of hypoxanthine, 6-hydroxy purine, an intermediate in the degradation of adenylate. Its ribonucleoside is known as inosine and its ribonucleotide as inosinate.
Identifier: GO:0046101
Synonyms: hypoxanthine anabolism; hypoxanthine biosynthesis; hypoxanthine formation; hypoxanthine synthesis
Parent terms: is a purine nucleobase biosynthetic process; is a hypoxanthine metabolic process
Child terms with annotated genes: hypoxanthine salvage (2)
Aspect: biological process
Evidence codes: IEA electronic annotation; ISO sequence orthology

Genes annotated directly (4):
- Ada (adenosine deaminase): acts upstream of or within, ISO
- Prps1 (phosphoribosyl pyrophosphate synthetase 1): involved in, ISO
- Prps1l1 (phosphoribosyl pyrophosphate synthetase 1-like 1): involved in, IEA
- Prps1l3 (phosphoribosyl pyrophosphate synthetase 1-like 3): involved in, IEA

Further genes annotated to more specific terms (1):
- Hprt1 (hypoxanthine phosphoribosyltransferase 1)
